ovarian germ cell cancer
Homo sapiens, Rat Genome Database disease ontology annotations

An ovarian cancer that originates in the germ (egg) cells of the ovary.

Identifier: DOID:2156
Synonyms: germ cell neoplasm of ovary; germ cell tumor of ovary
Parent terms: is a ovarian cancer; is a germ cell cancer
Child terms with annotated genes: malignant ovarian germ cell neoplasm (4)
Evidence codes: IEP expression pattern

Genes annotated directly (1):
- SALL4 (spalt like transcription factor 4): IEP PMID:19295406

Further genes annotated to more specific terms (4):
- CBL (Cbl proto-oncogene)
- FANCM (FA complementation group M)
- MAX (MYC associated transcriptional regulator X)
- PIK3CA (phosphatidylinositol-4,5-bisphosphate 3-kinase catalytic subunit alpha)
